# mitotic DNA replication initiation

Organism: Xenopus tropicalis
Source: Gene Ontology annotations
Aspect: biological process
Evidence codes: IBA biological aspect of ancestor; IEA electronic annotation

Any DNA replication initiation involved in mitotic cell cycle DNA replication.

Genes annotated directly (4):
- pola1 (polymerase (DNA directed), alpha 1, catalytic subunit): acts upstream of or within, IEA
- zmcm3 (Putative ortholog of dNA replication licensing factor MCM3): involved in, IBA
- mcm4 (minichromosome maintenance complex component 4): involved in, IBA
- mcm2 (minichromosome maintenance complex component 2): involved in, IBA

Identifier: GO:1902975
Synonyms: DNA replication initiation involved in mitotic cell cycle DNA replication
Parent terms: is a nuclear cell cycle DNA replication initiation; is a mitotic cell cycle process; part of mitotic DNA replication
